Organism: Gallus gallus
Source: Gene Ontology annotations
Aspect: biological process
Evidence codes: IBA biological aspect of ancestor; IEA electronic annotation

Genes annotated directly (1):
- TGS1 (trimethylguanosine synthase 1): involved in, IEA; IBA

GO term: 7-methylguanosine cap hypermethylation
Hypermethylation of the 7-(mono)methylguanosine (m(7)G) cap structure at the 2' position of the guanosine residue to convert a mono-methylated cap to a 2,2,7-trimethylguanosine cap structure. This type of cap modification occurs on small nuclear RNAs (snRNAs) and small nucleolar RNAs (snoRNAs) and is dependent on prior guanine-N7 methylation.
Identifier: GO:0036261
Synonyms: 2,2,7-trimethylguanosine cap formation; conversion of m(7)G to m(3)G; m(7)G cap hypermethylation; TMG cap formation
Parent terms: is a RNA methylation; is a RNA capping
